Organism: Caenorhabditis elegans
Source: WormEnrichr library GO Biological Process AutoRIF Predicted zscore
Set type: genes predicted for the term from their co-expression with genes already linked to it

Genes (200):
aap-1, age-1, ani-1, aph-1, apr-1, asd-1, athp-2, baz-2, bed-1, bet-2, bltp-2, brf-1, C02F12.8, C06A5.3, C32D5.10, C41D11.3, C49F5.6, C50B6.3, C50F2.2, cam-1, capg-1, cbp-1, ccr-4, cdc-14, cdc-25.2,
cdh-4, cdl-1, ced-4, ced-9, ceh-44, ceh-58, cfp-1, cic-1, citk-1, citk-2, cls-3, cnt-2, coh-1, csb-1, csk-1, cyk-4, daf-1, daf-18, daf-19, dcap-2, dnj-5, dpff-1, dpy-21, dpy-28, drsh-1,
dscc-1, efl-1, efn-4, egl-27, ekl-4, emb-5, ergo-1, F12F6.1, F23D12.2, F31A3.5, F48A11.4, F59E12.9, fcd-2, fsn-1, gei-4, gei-6, gfl-1, gid-1, gld-3, gldr-2, gon-14, gon-4, gsox-1, hcp-6, hel-1,
him-1, hmp-1, hmp-2, hmr-1, hsf-1, hsr-9, hst-6, htz-1, icp-1, ing-3, inx-3, inx-7, isw-1, jhdm-1, jmjd-2, K09E3.7, kin-4, kle-2, lag-1, lat-1, let-418, let-526, let-711, lex-1, lin-54,
lsd-1, lsy-12, mab-20, maco-1, mbk-2, mbtr-1, mcd-1, mcm-7, meg-1, meg-2, meg-3, mei-1, mel-11, mes-1, mes-4, mig-5, mrg-1, mtm-3, mys-1, nhr-20, noca-1, npp-10, npp-8, nrd-1, nyn-2,
orc-4, otub-4, panl-3, patr-1, pbrm-1, pcmd-1, phf-10, picc-1, pig-1, plk-1, pola-1, pole-1, pqe-1, pqn-59, pqn-65, prp-8, R09F10.3, rad-54.L2, rbr-2, rcor-1, rif-1.1, rig-4, sax-7, scc-1, scc-3,
sdc-1, set-16, set-21, sftb-1, sin-3, smc-3, smc-4, smk-1, snrp-200, spat-3, srgp-1, sumv-1, sup-17, supr-1, sur-2, swsn-4, swsn-7, T07F8.4, T09B9.1, tag-266, tam-1, tbp-1, ten-1, tim-1, tlk-1,
tol-1, top-2, trcs-2, tres-1, trpp-9, ubr-5, ulp-2, unc-40, unc-59, unc-71, usp-46, vab-1, W05H9.2, wapl-1, wdr-20, wnk-1, xpo-1, Y42H9AR.4, Y50D4C.6, ZC53.1, zen-4, ZK524.4, ZK829.9, ztf-18, ztf-8

Set: protein complex localization (GO:0031503)
